Organism: Homo sapiens
Source: Harmonizome dataset DISEASES Experimental Gene-Disease Association Evidence Scores
Set type: disease
Association: gene-disease associations by integrating evidence from experimental studies
Measurement: genetic association by data aggregation from genome-wide association and other genetic association studies

Genes (533):
CCND1, MRPS30, MAP3K1, TIPARP, HLA-C, ASCL2, BNC2, KITLG, HECTD4, NKX3-1, MSMB, PRKAA1, FOXE1, TERT, ALDH2, ITGA6, RUNX1, ACAD10, ADH1B, TARDBP, IRF4, KLK3, JAK2, HLA-A, IKZF1,
KIF1B, MYC, VTI1A, RGS17, PRRT1, BARD1, EGR2, ADH7, CDYL2, ADAM29, ZGPAT, LILRA3, MICB, PRL, BAK1, DNAJC1, DIRC3, ARID5B, RPL6, VAMP8, DLG2, PDLIM5, ELL, VPS53, PGPEP1,
HNF4G, DDX1, SPRY4, FERMT2, KCNU1, EBF1, TET2, DNAH11, MLLT10, RAD23B, ERBB4, LMO1, SHANK2, PAX9, BACH1, ZNF652, TFF1, SIDT1, MICA, AFM, MTMR3, SHBG, WSB1, MIPEP, SLC45A2,
ERICH4, RFX6, ITPR1, HLA-DRB1, PADI6, UST, TCN2, UNC5CL, TUBA1C, APOBEC3A, SNX32, ANP32A, TACC3, DMRT1, LSP1, TBX3, MMP7, MDM4, CCNE1, PPP1R14A, HACE1, RPLP1, KLF12, HLA-J, NAT2,
PRLHR, C6orf15, HOXD3, RBM19, ARHGEF5, SLC14A1, EBF2, CLPTM1L, POU5F1B, TAFA5, TNFRSF6B, AQP4, PSCA, NR5A2, SHROOM2, WDR11, EEFSEC, RAD51B, DAB2, CCDC88C, APOM, GOPC, TRIM8, SLC22A3, CHMP4C,
ATP1B2, ITPR2, HNF1B, NHS, EIF2S2, TOX3, BABAM1, TNFRSF19, SLC22A1, NUDT11, ZBTB20, NRG1, EPAS1, HLA-DQA2, MBIP, PLCE1, KRT5, FLJ40194, MYEOV, IRF8, EMID1, KLF5, MLPH, ZMIZ1, PRKD2,
FARP2, NOTCH4, CSNK1A1, FOXQ1, PYGL, SRP14, PDE2A, EHBP1, RANBP9, ARMC2, GRM4, TP63, LIN28B, TBX5, PEX14, KLF4, DLX2, AR, PTHLH, PHLDB1, REEP3, HYKK, IL13, MECOM, RALY,
HELQ, CHEK2, STXBP4, FGFR2, LGR6, ZEB2, PAPOLG, GSPT2, VGLL3, FAM9A, LMTK2, TGFBR2, SLC4A7, ZBTB38, IER3, DCLRE1B, TRIM27, MAGED1, THADA, ULK4, KCNN3, NAA25, XXYLT1, GRHL1, TCF7L2,
IL17F, SCARB1, RNF146, OR8U3, PDE4D, UBAC2, CDCA7, OR10W1, ATF7IP, FGF10, FTO, ANKLE1, RBBP8NL, AREG, BRCA2, HSD17B12, ITGA4, ABO, LRMDA, DCC, EGFR, ITGA9, FOXP4, LDAH, MAP1LC3B2,
COL1A1, EIF4E2, DYNC2H1, ST8SIA6, HLA-DQA1, SIAH2, P3H2, MC1R, TIGD4, CHMP2B, ZNF365, CDKN2A, KLK15, UGT1A3, MTAP, PCSK9, SEMA5B, CCDC170, DKK1, CEP152, GLB1, CENPE, KRT8, GNA12, NLRC5,
OSR1, SBF2, CTBP2, TFRC, NEK10, MYRIP, SAXO1, SP140, CEBPE, NAALADL2, IRX4, CDC42BPB, CNTF, EIF3H, TNIP3, ETS2, BICD1, SOS2, ZNF221, TYR, KIF16B, CSF1R, GLG1, HSCB, DTNB,
ANKRD7, DPP6, MUC1, FKRP, ADAMTS6, HTR1E, TNPO3, OTX1, GDI2, CYP19A1, TAC1, EHD3, CMKLR1, CHST9, LDLRAD4, PKIA, SLC35A3, RAD52, TBC1D2B, KCNC2, CRACD, SLC71A1, UPF2, PLA2G5, CETN3,
TNNT3, TCL1A, BUB3, CYLC2, PDZD2, SERPINA6, BLACE, CLDN11, PPP2R5E, SPATS2L, WNT4, CNTN4, IL15, PCDH11X, MEOX2, CDKN2B, DDC, PTPRJ, PRB2, ACTA2, ASB14, SLC25A31, PIEZO2, SLCO3A1, SYK,
ADAMTS17, DAPK1, SNX17, SKAP1, LRRC31, DGKH, BAIAP2L1, RNASE9, TGM5, SSBP2, STAMBPL1, CDH9, ROPN1L, AKAP9, UCK2, MRTFA, ABCC4, JAZF1, TSEN2, SLC12A2, EYS, TRMT13, ATE1, ESR1, PLEKHA8,
PTMA, ADD2, RYR2, TBXAS1, SKA1, SASS6, INTS10, SLC10A2, PTH2R, CAAP1, CTDSPL, DIAPH3, ALG10B, AMIGO2, ANK2, CTNND2, ITGA1, DELEC1, CFB, WLS, PTPN4, EVC, NCOA3, FHIT, CLVS2,
CPS1, ITGB8, PPP4R4, ADAMTS16, SNED1, HAPLN1, DGKB, NCKAP5, STAG3L4, RBMS3, BEST1, MIER2, TNFRSF21, GRM7, LMOD1, PKHD1, KCNE4, GRID1, ELMO1, FABP12, TENT5A, CHL1, CD200R1L, FHOD3, TNRC6B,
HNRNPA1P4, ST6GALNAC3, EFCAB11, ADGRF3, ABLIM1, MYOCD, RNF149, ZNF280B, INSC, ACOXL, TNC, CPEB1, CCDC178, ANXA13, ZNF407, CADPS, PLCL1, DSCAM, ADCK1, TMTC2, CRBN, PPARGC1A, SEC14L5, LACC1, MMADHC,
VSTM2A, CNTN6, GALC, FAM91A1, ZNF28, SLC45A1, PRSS55, GKN1, PDE4B, KIF13A, C16orf78, RIF1, SPATA16, NOX3, SETBP1, POM121L12, PLXNC1, CEP85L, MAGI2, PRMT3, PTGER4, LUZP2, BRMS1L, CENPF, RGS3,
RIT2, ASB13, ZNF320, FAM124A, FBN1, BIK, PELI1, USH2A, DCLK1, SFPQ, MYO1D, KXD1, KCNMB2, GRIK1, ROBO2, PLCB1, ANKS1A, CDON, KCNIP4, GPC5, OSBPL6, FARP1, DOCK4, LAMA1, KIAA0825,
FYCO1, ENPEP, LMBRD2, NCOA2, DLST, CRP, CFHR2, POLR1D, PRKN, ERAP1, ZNF577, THSD7B, NDFIP2, GCSAML, CAST, FGF12, SMYD3, BPTF, BCAS3, TASOR2, HHIP, DCP1B, BACH2, TIGAR, IL1RAP,
CDH8, PRPSAP2, CACNA1C, RNF43, SHH, MAML2, GATA3, LIPC, NPFFR1, CYP4B1, CDKAL1, NWD2, NXPH2, SLC35D2, DLEU1, DISC1, METTL4, SLC8A1, PCDH9, RELN, PCSK1, NALCN, HS3ST4, C8orf34, HCN1,
MUC21, PARD3, GTF2H1, TLR6, SCAND3, GALNT15, CHRNA3, FBXO11

Gene set: organ system cancer
A cancer that is classified based on the organ it starts in. (Human Disease Ontology, DOID_0050686)
